Organism: Homo sapiens
Source: Enrichr library Virus-Host PPI P-HIPSTer 2020
Set type: human proteins that interact, or are predicted to interact, with a virus or viral protein
Resource: http://phipster.org/

Genes (20):
ARHGEF4, ATM, BRCA1, CSNK2A1, GRB2, GSK3B, ITGA4, SFN, SRC, STAT1, STAT3, TERF1, TERF2, VARS1, YWHAB, YWHAE, YWHAG, YWHAH, YWHAQ, YWHAZ

Gene set: African green monkey simian foamy virus Gag (gene: gag)
